# Fetal Growth Retardation

Organism: Homo sapiens
Source: Rat Genome Database disease ontology annotations
Evidence codes: EXP inferred from experiment; IAGP association of genotype and phenotype; IDA direct assay; IEP expression pattern; IMP mutant phenotype; ISO sequence orthology

The failure of a FETUS to attain its expected FETAL GROWTH at any GESTATIONAL AGE.

Genes annotated directly (125):
- SAMD9 (sterile alpha motif domain containing 9): EXP from CTD PMID:27182967; IAGP from ClinVar
- SMARCA4 (SWI/SNF related BAF chromatin remodeling complex subunit ATPase 4): ISO PMID:25972460
- UNC13A (unc-13 homolog A): ISO PMID:18787382
- ANAPC2 (anaphase promoting complex subunit 2): IEP PMID:25724728
- GSTT1 (glutathione S-transferase theta 1): IAGP PMID:19147266 | susceptibility, IAGP PMID:22310945
- HSD11B2 (hydroxysteroid 11-beta dehydrogenase 2): ISO PMID:17272666
- RBP1 (retinol binding protein 1): EXP from CTD PMID:28157488
- BMP4 (bone morphogenetic protein 4): ISO PMID:22710965
- NR3C1 (nuclear receptor subfamily 3 group C member 1): ISO PMID:17272666; ISO PMID:20388836
- POMC (proopiomelanocortin): ISO PMID:19390493
- NOS1 (nitric oxide synthase 1): ISO PMID:19709742
- FAS (Fas cell surface death receptor): IEP PMID:16169656 | susceptibility, IAGP PMID:15695771
- ACE (angiotensin I converting enzyme): ISO PMID:24847689
- TFAM (transcription factor A, mitochondrial): IAGP from ClinVar PMID:27448789
- GRIK2 (glutamate ionotropic receptor kainate type subunit 2): IAGP from ClinVar PMID:25741868
- ARG1 (arginase 1): ISO PMID:29741931
- OTC (ornithine transcarbamylase): ISO PMID:8929856
- DUSP5 (dual specificity phosphatase 5): ISO PMID:16940436
- IGFBP3 (insulin like growth factor binding protein 3): IDA PMID:21924014; IEP PMID:19217707; IEP PMID:19591553; 2 more | treatment, ISO PMID:15506645
- PDGFB (platelet derived growth factor subunit B): IEP PMID:11005132
- GRIA1 (glutamate ionotropic receptor AMPA type subunit 1): ISO PMID:20398734
- DARS1 (aspartyl-tRNA synthetase 1): IAGP from ClinVar PMID:25741868
- DES (desmin): EXP from CTD PMID:28157488
- MUC1 (mucin 1, cell surface associated): ISO PMID:19287349
- SLFN14 (schlafen family member 14): IAGP from ClinVar PMID:25741868
- PPARG (peroxisome proliferator activated receptor gamma): ISO PMID:21425435
- NOS3 (nitric oxide synthase 3): EXP from CTD PMID:22421449; ISO PMID:19709742; ISO PMID:29741931
- FTO (FTO alpha-ketoglutarate dependent dioxygenase): IEP PMID:25054679; ISO PMID:25054679
- GRIN2B (glutamate ionotropic receptor NMDA type subunit 2B): treatment, ISO PMID:20423831
- POC1A (POC1 centriolar protein A): IAGP from ClinVar PMID:25741868
- PPARGC1A (PPARG coactivator 1 alpha): ISO PMID:18433551
- MUC4 (mucin 4, cell surface associated): ISO PMID:19287349
- PDX1 (pancreatic and duodenal homeobox 1): ISO PMID:18464933
- FASLG (Fas ligand): IEP PMID:16169656 | severity, IEP PMID:23582102
- BCL2 (BCL2 apoptosis regulator): treatment, ISO PMID:22932950
- SLC2A1 (solute carrier family 2 member 1): ISO PMID:11738800; ISO PMID:9886959
- IGF2R (insulin like growth factor 2 receptor): ISO PMID:1408464
- IRS1 (insulin receptor substrate 1): ISO PMID:22995397
- CASP3 (caspase 3): treatment, ISO PMID:22932950
- GLUD1 (glutamate dehydrogenase 1): EXP from CTD PMID:19500843
- CREBBP (CREB binding lysine acetyltransferase): IAGP from ClinVar PMID:25741868
- COL2A1 (collagen type II alpha 1 chain): ISO PMID:22995397
- NOS2 (nitric oxide synthase 2): ISO PMID:19709742
- KDM6A (lysine demethylase 6A): IAGP from ClinVar
- SLC38A2 (solute carrier family 38 member 2): ISO PMID:21812961
- PRDX6 (peroxiredoxin 6): IEP PMID:25171874; ISO PMID:25171874
- MUC2 (mucin 2, oligomeric mucus/gel-forming): ISO PMID:19287349
- ABCB1 (ATP binding cassette subfamily B member 1): ISO PMID:16225763
- CYP11B1 (cytochrome P450 family 11 subfamily B member 1): ISO PMID:19923365
- MDM2 (MDM2 proto-oncogene): ISO PMID:15563574
- PTGS2 (prostaglandin-endoperoxide synthase 2): ISO PMID:17272666
- DHCR24 (24-dehydrocholesterol reductase): IAGP from ClinVar PMID:25741868
- AGT (angiotensinogen): EXP from CTD PMID:17537837; IMP PMID:20530295; ISO PMID:26270574
- LEP (leptin): ISO PMID:21353474
- IGF2 (insulin like growth factor 2): EXP from CTD PMID:12087403; ISO PMID:1408464
- PCK1 (phosphoenolpyruvate carboxykinase 1): ISO PMID:12538794
- ELK1 (ETS transcription factor ELK1): IEP PMID:20008130
- LINC00908 (long independently transcribed non-coding RNA 908): EXP from CTD PMID:25982381
- ATP5F1B (ATP synthase F1 subunit beta): ISO PMID:26342040
- SOD1 (superoxide dismutase 1): EXP from CTD PMID:21893188
- IGF1 (insulin like growth factor 1): ISO PMID:19088829 | onset, ISO PMID:24239160 | treatment, IDA PMID:9284279; ISO PMID:15506645
- REN (renin): EXP from CTD PMID:17537837
- CYP11A1 (cytochrome P450 family 11 subfamily A member 1): ISO PMID:17881205
- ORC1 (origin recognition complex subunit 1): EXP from CTD PMID:21358633
- GHSR (growth hormone secretagogue receptor): disease progression, ISO PMID:20637157
- DNMT1 (DNA methyltransferase 1): ISO PMID:12869365; ISO PMID:16380407; ISO PMID:24717552
- SLC2A2 (solute carrier family 2 member 2): ISO PMID:9886959
- PNPO (pyridoxamine 5'-phosphate oxidase): IAGP from ClinVar PMID:24266778
- FOS (Fos proto-oncogene, AP-1 transcription factor subunit): treatment, ISO PMID:26322574
- ADIPOQ (adiponectin, C1Q and collagen domain containing): treatment, ISO PMID:23533720
- ESRRG (estrogen related receptor gamma): EXP from CTD PMID:35220427
- CPS1 (carbamoyl-phosphate synthase 1): ISO PMID:3973436
- HADHA (hydroxyacyl-CoA dehydrogenase trifunctional multienzyme complex subunit alpha): ISO PMID:11124150
- ADIPOR1 (adiponectin receptor 1): treatment, ISO PMID:23533720
- ALDH18A1 (aldehyde dehydrogenase 18 family member A1): IAGP PMID:26320891
- GRIN2A (glutamate ionotropic receptor NMDA type subunit 2A): ISO PMID:20398734
- PTPN11 (protein tyrosine phosphatase non-receptor type 11): treatment, ISO PMID:19491300
- VDR (vitamin D receptor): IEP PMID:25716068
- TFF3 (trefoil factor 3): ISO PMID:19287349
- MECP2 (methyl-CpG binding protein 2): ISO PMID:16380407
- HNF4A (hepatocyte nuclear factor 4 alpha): IDA PMID:20126273
- GDNF (glial cell derived neurotrophic factor): ISO PMID:25986755
- DNMT3B (DNA methyltransferase 3 beta): ISO PMID:24717552
- ASPM (assembly factor for spindle microtubules): IAGP from ClinVar PMID:14574646
- SERPINE1 (serpin family E member 1): IEP PMID:8018914
- G6PC1 (glucose-6-phosphatase catalytic subunit 1): ISO PMID:15448092; ISO PMID:23744881
- SIN3A (SIN3 transcription regulator family member A): ISO PMID:18464933
- DDX3X (DEAD-box helicase 3 X-linked): IAGP from ClinVar PMID:25741868
- ADIPOR2 (adiponectin receptor 2): treatment, ISO PMID:23533720
- STAR (steroidogenic acute regulatory protein): ISO PMID:17881205
- SLC2A3 (solute carrier family 2 member 3): ISO PMID:11738800
- AGTR2 (angiotensin II receptor type 2): ISO PMID:21303825
- APOH (apolipoprotein H): ISO PMID:24642748
- ATP5F1A (ATP synthase F1 subunit alpha): ISO PMID:26633942
- DUSP1 (dual specificity phosphatase 1): ISO PMID:12487923
- IL1A (interleukin 1 alpha): IEP PMID:11005132
- IGF1R (insulin like growth factor 1 receptor): EXP from CTD PMID:14657428; IAGP PMID:14657428; ISO PMID:12536576 | onset, ISO PMID:24239160
- CTH (cystathionine gamma-lyase): EXP from CTD PMID:28157488
- GHRL (ghrelin and obestatin prepropeptide): disease progression, ISO PMID:20637157
- PTGER3 (prostaglandin E receptor 3): ISO PMID:15990166
- CYP11B2 (cytochrome P450 family 11 subfamily B member 2): ISO PMID:19923365
- NIPBL (NIPBL cohesin loading factor): IAGP from ClinVar
- COMT (catechol-O-methyltransferase): EXP from CTD PMID:23667712
- AGTR1 (angiotensin II receptor type 1): ISO PMID:21303825
- ACTA2 (actin alpha 2, smooth muscle): EXP from CTD PMID:28157488
- GSTM1 (glutathione S-transferase mu 1): IAGP PMID:19147266 | susceptibility, IAGP PMID:22310945
- IRS2 (insulin receptor substrate 2): ISO PMID:20720385
- NFE2L2 (NFE2 like bZIP transcription factor 2): IEP PMID:25171874; ISO PMID:25171874 | treatment, ISO PMID:23910525
- DLK1 (delta like non-canonical Notch ligand 1): EXP from CTD PMID:27776119
- SREBF1 (sterol regulatory element binding transcription factor 1): ISO PMID:19017816
- PYCR1 (pyrroline-5-carboxylate reductase 1): IAGP from ClinVar PMID:23531708
- BAX (BCL2 associated X, apoptosis regulator): treatment, ISO PMID:22932950
- HDAC1 (histone deacetylase 1): ISO PMID:16380407; ISO PMID:18464933; ISO PMID:24717552
- MTHFD1 (methylenetetrahydrofolate dehydrogenase, cyclohydrolase and formyltetrahydrofolate synthetase 1): ISO PMID:22378735 | susceptibility, IAGP PMID:18771981; IAGP PMID:25118499
- CYP1A1 (cytochrome P450 family 1 subfamily A member 1): IAGP PMID:17706398; ISO PMID:16225763; ISO PMID:18442069
- MMP2 (matrix metallopeptidase 2): EXP from CTD PMID:28157488; IAGP PMID:17367869
- THRB (thyroid hormone receptor beta): EXP from CTD PMID:29753845
- CAD (carbamoyl-phosphate synthetase 2, aspartate transcarbamylase, and dihydroorotase): ISO PMID:3973436
- PDGFA (platelet derived growth factor subunit A): IEP PMID:11005132
- CACNA1D (calcium voltage-gated channel subunit alpha1 D): ISO PMID:20873977
- HDAC2 (histone deacetylase 2): ISO PMID:24717552
- APOE (apolipoprotein E): ISO PMID:19923365
- CACNA1C (calcium voltage-gated channel subunit alpha1 C): ISO PMID:20873977
- THRA (thyroid hormone receptor alpha): EXP from CTD PMID:29753845
- SON (SON DNA and RNA binding protein): IAGP from ClinVar

Further genes annotated to more specific terms (54):
- ACTA1 (actin alpha 1, skeletal muscle)
- ADSS1 (adenylosuccinate synthase 1)
- AGK (acylglycerol kinase)
- AGRN (agrin)
- ALDH5A1 (aldehyde dehydrogenase 5 family member A1)
- ASAH1 (N-acylsphingosine amidohydrolase 1)
- BCS1L (BCS1 ubiquinol-cytochrome c reductase complex chaperone)
- BLTP1 (bridge-like lipid transfer protein family member 1)
- CDKN1C (cyclin dependent kinase inhibitor 1C)
- CHRND (cholinergic receptor nicotinic delta subunit)
- CNTNAP1 (contactin associated protein 1)
- CPAP (centrosome assembly and centriole elongation protein)
- DCLRE1B (DNA cross-link repair 1B)
- DKC1 (dyskerin pseudouridine synthase 1)
- DOCK7 (dedicator of cytokinesis 7)
- DOK7 (docking protein 7)
- DYNC1H1 (dynein cytoplasmic 1 heavy chain 1)
- EARS2 (glutamyl-tRNA synthetase 2, mitochondrial)
- ECEL1 (endothelin converting enzyme like 1)
- EMG1 (EMG1 N1-specific pseudouridine methyltransferase)
- FBLN1 (fibulin 1)
- GFRA4 (GDNF family receptor alpha 4)
- GLDN (gliomedin)
- GPKOW (G-patch domain and KOW motifs)
- MT-TS1 (mitochondrially encoded tRNA serine 1 (UCN))
- MUSK (muscle associated receptor tyrosine kinase)
- MYH11 (myosin heavy chain 11)
- MYH7 (myosin heavy chain 7)
- NALCN (sodium leak channel, non-selective)
- NDE1 (nudE neurodevelopment protein 1)
- NUP88 (nucleoporin 88)
- PCNT (pericentrin)
- PHGDH (phosphoglycerate dehydrogenase)
- PIEZO2 (piezo type mechanosensitive ion channel component 2)
- POLE (DNA polymerase epsilon, catalytic subunit)
- POLR3A (RNA polymerase III subunit A)
- POT1 (protection of telomeres 1)
- PSAT1 (phosphoserine aminotransferase 1)
- PTF1A (pancreas associated transcription factor 1a)
- RAPSN (receptor associated protein of the synapse)
- RNU4ATAC (RNA, U4atac small nuclear)
- ROR2 (ROR family WNT receptor 2)
- RTEL1 (regulator of telomere elongation helicase 1)
- RYR1 (ryanodine receptor 1)
- RYR2 (ryanodine receptor 2)
- SCN8A (sodium voltage-gated channel alpha subunit 8)
- SKIC2 (SKI2 subunit of superkiller complex)
- SKIC3 (SKI3 subunit of superkiller complex)
- SPAG16 (sperm associated antigen 16)
- TERT (telomerase reverse transcriptase)
- TMPO (thymopoietin)
- UNC50 (unc-50 inner nuclear membrane RNA binding protein)
- VPS13D (vacuolar protein sorting 13 homolog D)
- ZNF875 (zinc finger protein 875)

Identifier: DOID:9002231
Synonyms: intrauterine growth restriction; Intrauterine Growth Retardation; IUGR
Parent terms: is a Fetal Diseases; is a Growth Disorders
Child terms with annotated genes: Bowen-Conradi syndrome (1); IMAGe syndrome (1); Seckel syndrome 4 (1); Neu-Laxova syndrome 1 (2); Wiedemann-Rautenstrauch syndrome (2); fetal akinesia deformation sequence syndrome (30); trichohepatoenteric syndrome (3); GRACILE syndrome (2); IMAGEI Syndrome (1); X-linked Microhydranencephaly (1); Hoyeraal-Hreidarsson Syndrome (5); Silver-Russell Syndrome 3 (1); Microcephalic Osteodysplastic Primordial Dwarfism (6); Permanent Neonatal Diabetes Mellitus, with Cerebellar Agenesis (1)
